increased cell population growth on fructose carbon source
Schizosaccharomyces pombe, PomBase single-locus phenotype annotations

A vegetative cell population growth phenotype in which cell growth is increased relative to normal in a medium containing fructose as the carbon source.

Identifier: FYPO:0009095
Synonyms: increased vegetative cell growth on fructose carbon source
Parent terms: is a increased vegetative cell population growth

Genes whose perturbation gives this phenotype (62):
- SPOM_SPBC1604.03C (uncharacterized protein): SPBC1604.03cdelta (deletion, cell growth assay) PMID:37787768
- sur2 (sphingosine hydroxylase/sphingolipid delta-4 desaturase Sur2): sur2delta (deletion, cell growth assay) PMID:37787768
- rps801 (40S ribosomal protein eS8): rps801delta (deletion, cell growth assay) PMID:37787768
- dre4 (splicing-associated factor Dre4): dre4delta (deletion, cell growth assay) PMID:37787768
- ipk1 (inositol 1,3,4,5,6-pentakisphosphate (IP5) kinase): ipk1delta (deletion, cell growth assay) PMID:37787768
- rpl15 (60S ribosomal protein eL15): rpl15delta (deletion, cell growth assay) PMID:37787768
- cum1 (protein cum1): cum1delta (deletion, cell growth assay) PMID:37787768
- ubp16 (ubiquitin hydrolase Ubp16): ubp16delta (deletion, cell growth assay) PMID:37787768
- git3 (G-protein-coupled receptor Git3): git3delta (deletion, cell growth assay) PMID:37787768
- mex67 (nucleoporin Mex67): mex67delta (deletion, cell growth assay) PMID:37787768
- pab2 (poly(A)-binding protein Pab2): pab2delta (deletion, cell growth assay) PMID:37787768
- erg28 (Erg28 protein): erg28delta (deletion, cell growth assay) PMID:37787768
- rpl3202 (60S ribosomal protein eL32): rpl3202delta (deletion, cell growth assay) PMID:37787768
- amo1 (nuclear rim protein Amo1): amo1delta (deletion, cell growth assay) PMID:37787768
- mfc1 (transporter mfc1): mfc1delta (deletion, cell growth assay) PMID:37787768
- rpl2802 (60S ribosomal protein uL15): rpl2802delta (deletion, cell growth assay) PMID:37787768
- rpl2102 (60S ribosomal protein eL21): rpl2102delta (deletion, cell growth assay) PMID:37787768
- pka1 (cAMP-dependent protein kinase catalytic subunit Pka1): pka1delta (deletion, cell growth assay) PMID:37787768
- dsc1 (ubiquitin-protein ligase E3): dsc1delta (deletion, cell growth assay) PMID:37787768
- ski3 (Ski complex TPR repeat subunit Ski3): ski3delta (deletion, cell growth assay) PMID:37787768
- SPOM_SPAC1F12.10C (NADPH-hemoprotein reductase): SPAC1F12.10cdelta (deletion, cell growth assay) PMID:37787768
- git5 (G protein beta subunit Git5): git5delta (deletion, cell growth assay) PMID:37787768
- not2 (CCR4-Not complex subunit Not2): not2delta (deletion, cell growth assay) PMID:37787768
- imt3 (mannosyltransferase Imt3): imt3delta (deletion, cell growth assay) PMID:37787768
- rpl1201 (60S ribosomal protein uL11): rpl1201delta (deletion, cell growth assay) PMID:37787768
- SPOM_SPBC17A3.05C (J domain-containing protein): SPBC17A3.05cdelta (deletion, cell growth assay) PMID:37787768
- rec14 (Ski complex WD repeat subunit Ski8): rec14delta (deletion, cell growth assay) PMID:37787768
- rps2201 (40S ribosomal protein uS8): rps2201delta (deletion, cell growth assay) PMID:37787768
- rps002 (40S ribosomal protein S0B): rps002delta (deletion, cell growth assay) PMID:37787768
- caf1 (CCR4-NOT core DEDD family RNase subunit Caf1): caf1delta (deletion, cell growth assay) PMID:37787768
- SPOM_SPAC27E2.11C (Schizosaccharomyces specific protein): SPAC27E2.11cdelta (deletion, cell growth assay) PMID:37787768
- cay1 (cactin): cay1delta (deletion, cell growth assay) PMID:37787768
- sec6102 (translocon subunit Sec61-like protein): ssh1delta (deletion, cell growth assay) PMID:37787768
- rps1602 (40S ribosomal protein uS9): rps1602delta (deletion, cell growth assay) PMID:37787768
- smp4 (protein Smp4): smp4delta (deletion, cell growth assay) PMID:37787768
- rpl1101 (60S ribosomal protein uL5): rpl1101delta (deletion, cell growth assay) PMID:37787768
- mga2 (IPT/TIG ankyrin repeat-containing transcription regulator): mga2delta (deletion, cell growth assay) PMID:37787768
- ptc2 (serine/threonine protein phosphatase PP2C catalytic subunit Ptc2): ptc2delta (deletion, cell growth assay) PMID:37787768
- svf1 (ER to Golgi ceramide transport protein, lipocalin superfamily Svf1): svf1delta (deletion, cell growth assay) PMID:37787768
- rei1 (ribosome biogenesis protein): rei1delta (deletion, cell growth assay) PMID:37787768
- ric1 (Rab-specific(Ryh1/Ypt6) Ric1-Rgp1 guanyl-nucleotide exchange factor subunit Ric1/Sat4): ric1delta (deletion, cell growth assay) PMID:37787768
- cti1 (Cut3-interacting exosome subunit Cti1): cti1delta (deletion, cell growth assay) PMID:37787768
- sep1 (DNA-binding forkhead transcription factor Sep1): sep1delta (deletion, cell growth assay) PMID:37787768
- SPOM_SPBPB10D8.07C (transporter): ssu4delta (deletion, cell growth assay) PMID:37787768
- puf1 (RNA-binding protein): puf1delta (deletion, cell growth assay) PMID:37787768
- sre2 (membrane-tethered transcription factor): sre2delta (deletion, cell growth assay) PMID:37787768
- SPOM_SPBC1198.03C (uncharacterized protein): SPBC1198.03cdelta (deletion, cell growth assay) PMID:37787768
- srb11 (cyclin CycC-like Srb mediator subunit Srb11): srb11delta (deletion, cell growth assay) PMID:37787768
- dsc4 (DSC E3 ubiquitin ligase complex subunit Dsc4): dsc4delta (deletion, cell growth assay) PMID:37787768
- rps402 (40S ribosomal protein eS4): rps402delta (deletion, cell growth assay) PMID:37787768
- arf6 (ADP-ribosylation factor-like protein Arf6): arf6delta (deletion, cell growth assay) PMID:37787768
- gpa2 (heterotrimeric G protein alpha-2 subunit Gpa2): gpa2delta (deletion, cell growth assay) PMID:37787768
- stc1 (CLRC complex-Argonaute linker protein Stc1): stc1delta (deletion, cell growth assay) PMID:37787768
- rps23 (40S ribosomal protein uS12): rps23delta (deletion, cell growth assay) PMID:37787768
- upf3 (protein upf3): upf3delta (deletion, cell growth assay) PMID:37787768
- ski2 (Ski complex RNA helicase Ski2): ski2delta (deletion, cell growth assay) PMID:37787768
- swd22 (Set1C-histone-H3K4 methyltransferase complex subunit Swd2): swd22delta (deletion, cell growth assay) PMID:37787768
- sim3 (CENP-A chaperone, NASP family, Sim3): sim3delta (deletion, cell growth assay) PMID:37787768
- rpp201 (ribosomal protein P2): rpp201delta (deletion, cell growth assay) PMID:37787768
- cbp1 (ARS-binding protein Cbp1): cbp1delta (deletion, cell growth assay) PMID:37787768
- csx1 (RNA-binding protein Csx1): csx1delta (deletion, cell growth assay) PMID:37787768
- rbd2 (rhomboid protease Rbd2): rbd2delta (deletion, cell growth assay) PMID:37787768
